PMC2575400__F2
Homo sapiens, Harmonizome dataset PFOCR Pathway Figure Associations 2023

MiRNA Signature of Prion Induced Neurodegeneration (Pathway Figure Optical Character Recognition, )

Study: PMC2575400
Link: https://pfocr.wikipathways.org/figures/PMC2575400__F2.html
Set type: pathway

Genes (9):
- UBE2E3 (ubiquitin conjugating enzyme E2 E3)
- CP (ceruloplasmin)
- KPNA3 (karyopherin subunit alpha 3)
- ETV6 (ETS variant transcription factor 6)
- XBP1 (X-box binding protein 1)
- DAZAP2 (DAZ associated protein 2)
- SRP19 (signal recognition particle 19)
- CASP3 (caspase 3)
- UBE2G1 (ubiquitin conjugating enzyme E2 G1)
